GO term: regulation of mitochondrial DNA replication
Species: Canis lupus familiaris
Database: Gene Ontology annotations
Description: Any process that modulates the rate, frequency or extent of the process in which new strands of DNA are synthesized in the mitochondrion.
Identifier: GO:0090296
Parent terms: is a regulation of DNA-templated DNA replication; is a regulation of mitochondrial DNA metabolic process
Regulates: regulates mitochondrial DNA replication
Child terms with annotated genes: positive regulation of mitochondrial DNA replication (2); negative regulation of mitochondrial DNA replication (1)
Aspect: biological process
Evidence codes: IEA electronic annotation

Genes annotated directly (1):
- METTL4 (methyltransferase 4, N6-adenosine): involved in, IEA

Further genes annotated to more specific terms (3):
ENDOG, LIG3, SSBP1
